Organism: Sus scrofa
Source: Gene Ontology annotations
Aspect: cellular component
Evidence codes: IBA biological aspect of ancestor; IEA electronic annotation; ISS sequence or structural similarity

Genes annotated directly (6):
- CACNA1C: part of, IEA
- CACNA2D1: part of, IBA; IEA
- CACNG1: part of, ISS; IBA
- CACNG4: part of, IEA
- CACNG6: part of, IBA; IEA
- CACNG7: part of, IEA

GO term: L-type voltage-gated calcium channel complex
A type of voltage-dependent calcium channel responsible for excitation-contraction coupling of skeletal, smooth, and cardiac muscle. 'L' stands for 'long-lasting' referring to the length of activation.
Identifier: GO:1990454
Parent terms: is a voltage-gated calcium channel complex; part of T-tubule
